Organism: Homo sapiens
Source: ChEA3 tissue library, liver
Content: genes co-expressed with the factor in samples of this tissue

Co-expressed genes (300):
UBA7, DHX58, XAF1, UBE2L6, PARP9, BTN3A3, IFI44, PHF11, OAS2, BTN3A1, DTX3L, IRF7, HLA-F, APOL3, TRIM22, TAPBPL, CIMAP1B, TNFSF10, SIGLEC1, SHFL, GBP4, MX1, STAT2, OAS1, ISG15,
MX2, SAMD9L, IFI35, PLAAT4, PARP12, IFIH1, USP18, SLC25A28, GIMAP5, PSMB9, RTP4, CYP27A1, BATF2, TRIM14, IFI44L, HERC5, HERC6, APOL6, BST2, TNFRSF14, CXCL10, IFI6, PSME2, OAS3, TRIM69,
NLRC5, SMTNL1, IFIT3, IFIT1, TAP1, C1QA, C2, ORMDL3, C1R, NDRG2, DDX60, SERPING1, IFIT5, SAMHD1, PARP3, DHRS1, C1S, PGLYRP2, CD5, OASL, ADH1A, CTSO, A1BG, ABCG5, DGLUCY,
CFB, UROC1, CTSS, HSD17B6, FETUB, NR1H3, DDO, CD72, SERPINA6, AZGP1P1, PARP14, FMO3, MYD88, PSMB8, GBP7, ACOX2, SLC6A1, DCAF11, SLC6A12, RP11-1094M14.8, UPB1, CYP2J2, ADHFE1, HLA-DPA1, SERPINC1,
RIGI, C1QC, F12, CYP4F2, SUOX, MTARC2, SLC2A2, IFI27, BDH1, SLC15A3, SLC22A7, PSD4, SEC14L2, SERPINA4, TLR3, TMEM176A, PROC, TTC31, TYMP, SLC46A3, NAPSB, SERPIND1, PCK2, CYTH1, DAO,
FGD2, ALDH2, C1QB, NAT8, RORC, MAT1A, NGFR, SLC10A1, AZGP1, NMI, CXCL11, BPHL, PARP10, KLKB1, HLA-DPB1, CD14, KNG1, CD8A, LRRC75B, PLCB2, ADA2, HLA-DMB, OGDHL, ABCG8, CYP2C9,
CMPK2, PON1, C1orf162, IFIT2, GLYAT, HAO1, CYP4A11, ZBP1, APOL1, AMBP, ALB, MS4A6A, SCP2, MOGAT2, TMEM220, GRHPR, F2, GCGR, NHERF2, TMPRSS6, GLYCTK, CYTH4, HEY2, RSAD2, ABHD14B,
HPN, TRANK1, CYP4V2, TMEM198B, CTSZ, SERPINA11, IFFO1, FXYD1, CD40, EXOC3L4, HGFAC, IL10RA, ALDH8A1, ADAMTS13, STAT1, F7, RP5-966M1.6, SP100, SLC27A5, AGMO, DDX60L, BHMT2, GBP1, CMKLR1, NUGGC,
DHRS4L2, XDH, CDO1, ECHDC2, OAF, CBX7, AGXT, TMT1A, CCL21, FBP1, CRY2, PATL2, PLA1A, AFM, ACOT12, FTCD, ADH6, MS4A7, FCGRT, PLEKHA4, HAAO, CASP1, COLEC11, RBP5, DBH,
ENTPD5, SARDH, ACBD4, PIPOX, DHTKD1, TRAC, GBP5, SPRYD4, GLYATL1, TTC38, FPR3, FUCA1, PARVG, ITIH1, RP11-125O5.2, CFH, LIMS2, HCLS1, HAGH, LRRC3, ATG16L2, GPD1, SMAP2, LDHD, TCEA3,
ADAMTSL2, DPYS, HLA-DOA, CYP4F3, ARID3C, ADH1B, OTC, NHLRC3, CARINH, IVD, TRPV1, RGN, SIRT5, HMGCL, CIDEB, CXCL12, GATM, FAM20A, TAP2, HJV, ACY3, NEIL1, AGBL2, LILRB5, C3P1,
HIBADH, GSAP, ZNFX1, C8B, PHYH, GC, HLA-DRA, NADK2, RAMP3, SPSB3, CCM2, HPR, AQP9, TFR2, ASPDH, CAT, ACP5, LCAT, HRG, FAAH, DMGDH, NECAB2, LCN12, N4BP2L1, FOLH1

Transcription factor: IRF9 (interferon regulatory factor 9)
